Phenotype: decreased skin pigmentation
Species: Rattus norvegicus
Database: Rat Genome Database, Mammalian Phenotype annotations
Description: visually detectable dilution of pigment present in the skin
Identifier: MP:0011627
Parent terms: is a abnormal skin pigmentation; is a hypopigmentation

Genes whose perturbation gives this phenotype (1):
- Aire (autoimmune regulator): PMID:29959280
